Hydrocephalus
Homo sapiens, DisGeNET, curated associations

UMLS: C0020255
Class: Disease or Syndrome

Associated genes (9):
- HYDIN (HYDIN axonemal central pair apparatus protein): score 0.63; CTD; 2 papers
- CCDC88C (coiled-coil and HOOK domain protein 88C): score 0.42; CTD; 0 papers
- CCND2 (cyclin D2): score 0.40; CTD; 1 papers
- CRPPA (CDP-L-ribitol pyrophosphorylase A): score 0.40; CTD; 1 papers
- THAS (thoracoabdominal syndrome): score 0.30; CTD; 1 papers
- NMNAT2 (nicotinamide nucleotide adenylyltransferase 2): score 0.30; GENOMICS_ENGLAND; 2 papers
- SIN3A (SIN3 transcription regulator family member A): score 0.30; CTD; 1 papers
- IFT122 (intraflagellar transport 122): score 0.30; CTD; 1 papers
- EXOC3L2 (exocyst complex component 3 like 2): score 0.30; GENOMICS_ENGLAND; 1 papers
